heparan sulfate proteoglycan biosynthetic process (GO:0015012)
Homo sapiens, miEAA, GO Annotations indirect mature

microRNAs (244):
hsa-let-7b-5p, hsa-miR-101-3p, hsa-miR-10a-5p, hsa-miR-10b-5p, hsa-miR-1206, hsa-miR-1226-3p, hsa-miR-1228-3p, hsa-miR-1233-5p, hsa-miR-125b-5p, hsa-miR-1268a, hsa-miR-1268b, hsa-miR-1273h-5p, hsa-miR-1276, hsa-miR-1285-3p, hsa-miR-132-3p, hsa-miR-1323, hsa-miR-134-3p, hsa-miR-141-5p, hsa-miR-142-3p, hsa-miR-143-5p, hsa-miR-149-5p, hsa-miR-1537-5p, hsa-miR-155-5p, hsa-miR-15a-5p, hsa-miR-15b-5p,
hsa-miR-16-5p, hsa-miR-186-5p, hsa-miR-18a-5p, hsa-miR-192-5p, hsa-miR-193b-3p, hsa-miR-195-5p, hsa-miR-196a-3p, hsa-miR-199a-5p, hsa-miR-199b-5p, hsa-miR-19b-3p, hsa-miR-203a-3p, hsa-miR-204-3p, hsa-miR-20a-5p, hsa-miR-21-5p, hsa-miR-212-3p, hsa-miR-218-5p, hsa-miR-221-5p, hsa-miR-2276-5p, hsa-miR-2278, hsa-miR-24-3p, hsa-miR-25-3p, hsa-miR-26b-5p, hsa-miR-302c-3p, hsa-miR-30a-5p, hsa-miR-30b-3p,
hsa-miR-30b-5p, hsa-miR-30c-1-3p, hsa-miR-30c-2-3p, hsa-miR-30c-5p, hsa-miR-30d-5p, hsa-miR-30e-5p, hsa-miR-3120-5p, hsa-miR-3123, hsa-miR-3133, hsa-miR-3153, hsa-miR-3185, hsa-miR-3187-5p, hsa-miR-32-5p, hsa-miR-320a-3p, hsa-miR-323a-5p, hsa-miR-335-3p, hsa-miR-335-5p, hsa-miR-339-5p, hsa-miR-342-3p, hsa-miR-34a-5p, hsa-miR-34b-3p, hsa-miR-3614-5p, hsa-miR-3616-5p, hsa-miR-363-3p, hsa-miR-3664-3p,
hsa-miR-3664-5p, hsa-miR-367-3p, hsa-miR-3672, hsa-miR-3689a-3p, hsa-miR-3689b-3p, hsa-miR-3689c, hsa-miR-375-3p, hsa-miR-3929, hsa-miR-424-5p, hsa-miR-4263, hsa-miR-4267, hsa-miR-4268, hsa-miR-4284, hsa-miR-4300, hsa-miR-4302, hsa-miR-4315, hsa-miR-4421, hsa-miR-4433a-3p, hsa-miR-4436b-3p, hsa-miR-4469, hsa-miR-4473, hsa-miR-4474-3p, hsa-miR-4477a, hsa-miR-4478, hsa-miR-451b,
hsa-miR-452-3p, hsa-miR-4522, hsa-miR-4524a-5p, hsa-miR-4524b-5p, hsa-miR-4632-5p, hsa-miR-4640-5p, hsa-miR-4645-5p, hsa-miR-4646-5p, hsa-miR-4648, hsa-miR-4654, hsa-miR-4668-5p, hsa-miR-4673, hsa-miR-4685-5p, hsa-miR-4687-3p, hsa-miR-4691-5p, hsa-miR-4695-5p, hsa-miR-4704-3p, hsa-miR-4709-3p, hsa-miR-4709-5p, hsa-miR-4717-3p, hsa-miR-4726-5p, hsa-miR-4747-5p, hsa-miR-4755-3p, hsa-miR-4768-3p, hsa-miR-4769-5p,
hsa-miR-4793-3p, hsa-miR-4793-5p, hsa-miR-4795-5p, hsa-miR-484, hsa-miR-485-3p, hsa-miR-485-5p, hsa-miR-497-5p, hsa-miR-5003-5p, hsa-miR-500a-3p, hsa-miR-500a-5p, hsa-miR-503-5p, hsa-miR-505-5p, hsa-miR-508-5p, hsa-miR-510-3p, hsa-miR-512-3p, hsa-miR-513b-5p, hsa-miR-513c-5p, hsa-miR-514b-5p, hsa-miR-5189-5p, hsa-miR-5196-3p, hsa-miR-5196-5p, hsa-miR-519a-3p, hsa-miR-519b-3p, hsa-miR-519c-3p, hsa-miR-520f-3p,
hsa-miR-539-3p, hsa-miR-548aj-5p, hsa-miR-548ao-5p, hsa-miR-548ax, hsa-miR-548c-3p, hsa-miR-548f-5p, hsa-miR-548g-5p, hsa-miR-548o-3p, hsa-miR-548p, hsa-miR-548x-5p, hsa-miR-5585-5p, hsa-miR-5591-5p, hsa-miR-562, hsa-miR-5690, hsa-miR-5699-3p, hsa-miR-573, hsa-miR-576-5p, hsa-miR-6074, hsa-miR-6077, hsa-miR-6090, hsa-miR-612, hsa-miR-6124, hsa-miR-615-3p, hsa-miR-617, hsa-miR-627-3p,
hsa-miR-636, hsa-miR-642a-5p, hsa-miR-644a, hsa-miR-646, hsa-miR-6500-3p, hsa-miR-6505-3p, hsa-miR-6508-3p, hsa-miR-6510-3p, hsa-miR-6512-3p, hsa-miR-654-3p, hsa-miR-661, hsa-miR-665, hsa-miR-6720-5p, hsa-miR-6726-5p, hsa-miR-6728-3p, hsa-miR-6732-3p, hsa-miR-6733-5p, hsa-miR-6735-5p, hsa-miR-6736-3p, hsa-miR-6739-5p, hsa-miR-6746-5p, hsa-miR-6749-3p, hsa-miR-6753-5p, hsa-miR-6771-5p, hsa-miR-6778-5p,
hsa-miR-6779-5p, hsa-miR-6780a-5p, hsa-miR-6788-5p, hsa-miR-6789-3p, hsa-miR-6792-3p, hsa-miR-6821-5p, hsa-miR-6827-5p, hsa-miR-6828-3p, hsa-miR-6828-5p, hsa-miR-6837-5p, hsa-miR-6838-5p, hsa-miR-6846-3p, hsa-miR-6847-3p, hsa-miR-6849-3p, hsa-miR-6859-3p, hsa-miR-6860, hsa-miR-6864-3p, hsa-miR-6870-3p, hsa-miR-6879-5p, hsa-miR-6884-5p, hsa-miR-6888-3p, hsa-miR-6892-3p, hsa-miR-7114-5p, hsa-miR-766-3p, hsa-miR-767-3p,
hsa-miR-767-5p, hsa-miR-7703, hsa-miR-7843-5p, hsa-miR-7974, hsa-miR-7977, hsa-miR-8073, hsa-miR-873-3p, hsa-miR-876-3p, hsa-miR-887-5p, hsa-miR-889-5p, hsa-miR-9-5p, hsa-miR-920, hsa-miR-92a-3p, hsa-miR-92b-3p, hsa-miR-93-5p, hsa-miR-939-3p, hsa-miR-941, hsa-miR-98-5p, hsa-miR-99a-5p
